# abnormal histone H3-K4 methylation during vegetative growth

Organism: Schizosaccharomyces pombe
Source: PomBase single-locus phenotype annotations

A cellular process phenotype observed in the vegetative growth phase of the life cycle in which methylation of lysine at position 4 of histone H3 is abnormal.

Genes whose perturbation gives this phenotype (1):
- set1 (histone H3-K4 methyltransferase Set1): set1delta (deletion, Chromatin immunoprecipitation experiment) PMID:23851719

Further genes annotated to more specific terms (27):
swd2 ubc15 atf1 rpb2 rhp6 spf1 raf2 clr6 pcr1 swd1 bub1 lsd1 swd3 clr4 paf1 raf1 spt6 dcr1 sgo2 ash2 ago1 cul4 rdp1 tor1 lid2
prf1 spt5

Identifier: FYPO:0002330
Synonyms: abnormal histone H3 K4 methylation during vegetative growth; abnormal histone H3K4me during vegetative growth; abnormal histone lysine H3 K4 methylation during vegetative growth
Parent terms: is a abnormal histone methylation during vegetative growth
Child terms with annotated genes: abolished histone H3-K4 methylation during vegetative growth (11); decreased histone H3-K4 dimethylation at protein coding gene during vegetative growth (1); increased histone H3-K4 methylation at telomere during vegetative growth (2); increased histone H3-K4 methylation at mating type locus during vegetative growth (8); increased histone H3-K4 dimethylation during vegetative growth (8); increased histone H3-K4 trimethylation at subtelomeric heterochromatin during vegetative growth (1); increased histone H3-K4 methylation at centromere during vegetative growth (4)
